# Signaling by BMP

Organism: Homo sapiens
Source: miEAA, miRPathDB Reactome mature

microRNAs (20):
- hsa-miR-106b-5p
- hsa-miR-130a-3p
- hsa-miR-135a-5p
- hsa-miR-135b-5p
- hsa-miR-155-5p
- hsa-miR-17-5p
- hsa-miR-200c-3p
- hsa-miR-203a-3p
- hsa-miR-20a-5p
- hsa-miR-27a-3p
- hsa-miR-34a-3p
- hsa-miR-452-5p
- hsa-miR-4676-3p
- hsa-miR-4799-5p
- hsa-miR-499a-3p
- hsa-miR-499b-3p
- hsa-miR-503-5p
- hsa-miR-519d-3p
- hsa-miR-653-5p
- hsa-miR-892c-3p
